# GO0035050 embryonic heart tube development

Organism: Mus musculus
Source: miEAA, miRWalk GO mature

microRNAs (9):
mmu-miR-181a-5p mmu-miR-324-3p mmu-miR-200a-3p mmu-miR-146a-5p mmu-miR-425-5p mmu-miR-7b-5p mmu-miR-9-5p mmu-miR-206-3p mmu-miR-1a-3p
